Organism: Macaca mulatta
Source: Gene Ontology annotations
Aspect: biological process
Evidence codes: IBA biological aspect of ancestor; IEA electronic annotation

Genes annotated directly (3):
- ARHGAP21 (Rho GTPase activating protein 21): involved in, IEA
- UVRAG (UV radiation resistance associated): involved in, IEA
- TBCCD1 (TBCC domain containing 1): involved in, IBA; IEA

GO term: maintenance of Golgi location
Any process in which the Golgi is maintained in a specific location within a cell and prevented from moving elsewhere.
Identifier: GO:0051684
Synonyms: maintenance of Golgi apparatus localization; maintenance of Golgi body localization
Parent terms: is a Golgi localization; is a maintenance of organelle location
